Set: Sodium Flux Regulation
Species: Homo sapiens
Database: Enrichr library Elsevier Pathway Collection
Set type: genes taking part in a curated pathway
Resource: http://www.transgene.ru/disease-pathways/

Genes (13):
- AKT1 (AKT serine/threonine kinase 1)
- CACNA1C (calcium voltage-gated channel subunit alpha1 C)
- CHRNA3 (cholinergic receptor nicotinic alpha 3 subunit)
- CHRNA4 (cholinergic receptor nicotinic alpha 4 subunit)
- CHRNB2 (cholinergic receptor nicotinic beta 2 subunit)
- CHRNB4 (cholinergic receptor nicotinic beta 4 subunit)
- GNAI1 (G protein subunit alpha i1)
- HRH3 (histamine receptor H3)
- HTR3A (5-hydroxytryptamine receptor 3A)
- P2RX2 (purinergic receptor P2X 2)
- P2RX4 (purinergic receptor P2X 4)
- PDPK1 (3-phosphoinositide dependent protein kinase 1)
- SLC9A1 (solute carrier family 9 member A1)
